L-lysine transmembrane export from vacuole
Schizosaccharomyces pombe, Gene Ontology annotations

The directed movement of L-lysine out of the vacuole, across the vacuolar membrane.

Identifier: GO:0089707
Parent terms: is a amino acid transmembrane export from vacuole; is a L-lysine transmembrane transport
Aspect: biological process
Evidence codes: IMP mutant phenotype

Genes annotated directly (1):
- avt3 (vacuolar amino acid transmembrane transporter Avt3): involved in, IMP PMID:26083598
